Regulator: SKI (SKI proto-oncogene)
Organism: Homo sapiens
Source: RegNetwork

Targets (17):
- SMAD3 (SMAD family member 3)
- HIPK2 (homeodomain interacting protein kinase 2)
- SIN3A (SIN3 transcription regulator family member A)
- SKI (SKI proto-oncogene)
- GLI2 (GLI family zinc finger 2)
- NCOR1 (nuclear receptor corepressor 1)
- JUN (Jun proto-oncogene, AP-1 transcription factor subunit)
- GLI3 (GLI family zinc finger 3)
- MDM2 (MDM2 proto-oncogene)
- PML (PML nuclear body scaffold)
- MECP2 (methyl-CpG binding protein 2)
- NFIX (nuclear factor I X)
- SMAD4 (SMAD family member 4)
- SKIL (SKI like proto-oncogene)
- SMAD2 (SMAD family member 2)
- FHL2 (four and a half LIM domains 2)
- SNW1 (SNW domain containing 1)
